# GOBP_PORPHYRIN_CONTAINING_COMPOUND_METABOLIC_PROCESS

Organism: Homo sapiens
Source: MSigDB 2026.2.Hs, GO biological process

porphyrin-containing compound metabolic process

Members (51):
ABCC1, HMOX1, HMBS, GSTA1, COX15, SUCLA2, BDH2, SLCO1B7, HPX, TMEM14B, UGT1A4, FLVCR1, SLCO2B1, UROD, COX10, TMEM14C, UROS, CPOX, ABCB10, RSAD1, SLCO1B3, PGRMC1, HMOX2, ABCC2, FXN,
AMBP, ALB, CYP1A1, TMEM14EP, SLC46A1, ATP5IF1, SLC6A9, TMEM14DP, SLC25A38, SLCO1B1, MIMS2, ALAS1, BLVRA, FABP1, TSPO, SRRD, ALAS2, ABCB6, UGT1A1, FECH, PPOX, SLCO1B3-SLCO1B7, ALAD, BLVRB, ABCB7,
NFE2L1

Exact source: GO:0006778
